# Dd13 neuroblast

Organism: Drosophila melanogaster
Source: Alliance of Genome Resources curated wild-type expression

Neuroblast 13 of the dorsal deutocerebrum.

Genes expressed here (1):
- tll (tailless): (embryonic stage 10, in situ reporter) PMID:12835380

Identifier: FBbt:00005959
Parent terms: is a dorsal deutocerebral neuroblast
